# U2AF complex

Organism: Xenopus tropicalis
Source: Gene Ontology annotations
Aspect: cellular component
Evidence codes: IBA biological aspect of ancestor; IEA electronic annotation

A heterodimeric protein complex consisting of conserved large and small U2AF subunits that contributes to spliceosomal RNA splicing by binding to consensus sequences at the 3' splice site. U2AF is required to stabilize the association of the U2 snRNP with the branch point.

Genes annotated directly (3):
- u2af2 (U2 small nuclear RNA auxiliary factor 2): part of, IBA
- u2af1 (U2 small nuclear RNA auxiliary factor 1): part of, IEA; IBA
- zrsr2 (zinc finger (CCCH type), RNA binding motif and serine/arginine rich 2): part of, IEA; IBA

Identifier: GO:0089701
Synonyms: U2 accessory factor; U2AF
Parent terms: is a nuclear protein-containing complex
